microRNA set: mir-3149
Species: Homo sapiens
Database: miEAA, miRBase Family precursor

microRNAs (1):
- hsa-mir-3149
